GO term: glycosylphosphatidylinositol-mannosyltransferase I complex
Species: Rattus norvegicus
Database: Gene Ontology annotations
Description: A protein complex that is involved in the transfer of the four mannoses in the GPI-anchor precursor. In yeast S. cerevisiae this complex consists of Pbn1p and Gpi14p and in rat this complex consists of PIG-X and PIG-M.
Identifier: GO:1990529
Parent terms: is a mannosyltransferase complex; is a endoplasmic reticulum protein-containing complex
Aspect: cellular component
Evidence codes: IBA biological aspect of ancestor; IDA direct assay

Genes annotated directly (2):
- Pigm (phosphatidylinositol glycan anchor biosynthesis, class M): part of, IDA PMID:15635094; IBA
- Pigx (phosphatidylinositol glycan anchor biosynthesis, class X): part of, IDA PMID:15635094
